GO0005739 mitochondrion
Mus musculus, miEAA, miRWalk GO mature

microRNAs (83):
- mmu-miR-181b-5p
- mmu-miR-136-5p
- mmu-miR-149-5p
- mmu-miR-541-5p
- mmu-miR-200c-3p
- mmu-let-7b-5p
- mmu-miR-26a-5p
- mmu-miR-133a-5p
- mmu-miR-7b-5p
- mmu-miR-425-5p
- mmu-miR-34a-5p
- mmu-miR-103-3p
- mmu-miR-15b-5p
- mmu-mir-100
- mmu-miR-181a-5p
- mmu-miR-10a-5p
- mmu-miR-29b-3p
- mmu-miR-758-3p
- mmu-miR-297a-5p
- mmu-miR-34c-5p
- mmu-miR-206-3p
- mmu-miR-470-5p
- mmu-miR-221-3p
- mmu-miR-1a-3p
- mmu-miR-411-3p
- mmu-miR-216a-5p
- mmu-miR-143-3p
- mmu-miR-127-5p
- mmu-miR-106b-5p
- mmu-miR-20a-5p
- mmu-miR-301b-3p
- mmu-miR-210-3p
- mmu-miR-199a-5p
- mmu-miR-15a-5p
- mmu-miR-743a-3p
- mmu-miR-486a-5p
- mmu-miR-195a-5p
- mmu-miR-134-5p
- mmu-miR-141-3p
- mmu-miR-18a-5p
- mmu-miR-21a-5p
- mmu-miR-375-3p
- mmu-miR-33-5p
- mmu-miR-340-5p
- mmu-miR-17-5p
- mmu-miR-214-3p
- mmu-miR-122-5p
- mmu-miR-29c-3p
- mmu-miR-181a-1-3p
- mmu-miR-503-5p
- mmu-miR-19b-3p
- mmu-miR-24-3p
- mmu-miR-200b-3p
- mmu-miR-93-5p
- mmu-miR-124-3p
- mmu-miR-155-5p
- mmu-miR-449a-5p
- mmu-miR-29a-3p
- mmu-miR-205-5p
- mmu-miR-362-5p
- mmu-miR-9-5p
- mmu-miR-27a-3p
- mmu-miR-22-3p
- mmu-miR-23b-3p
- mmu-miR-133a-3p
- mmu-mir-29a
- mmu-miR-190a-5p
- mmu-miR-16-5p
- mmu-miR-451a
- mmu-miR-466h-5p
- mmu-miR-30e-5p
- mmu-miR-145a-5p
- mmu-miR-30a-5p
- mmu-miR-501-3p
- mmu-miR-125b-5p
- mmu-miR-34b-5p
- mmu-miR-223-3p
- mmu-miR-322-5p
- mmu-miR-107-3p
- mmu-miR-217-5p
- mmu-miR-140-5p
- mmu-miR-497a-5p
- mmu-miR-324-3p
